Gene set: MAD homology, MH1
Species: Homo sapiens
Database: Harmonizome dataset InterPro Predicted Protein Domain Annotations
Link: https://www.ebi.ac.uk/interpro/entry/IPR013019
Set type: protein domain
Association: protein-protein domain associations by sequence similarity to domain signatures
Measurement: association by computational motif search

Genes (8):
SMAD2, SMAD9, SMAD7, SMAD6, SMAD3, SMAD1, SMAD4, SMAD5
